Germ tube
Homo sapiens, Enrichr library Jensen COMPARTMENTS

Set type: proteins located in a subcellular compartment
Resource: http://compartments.jensenlab.org/

Genes (185):
28S ACOD1 ADH1A AFG2A AGL ALB ALLC ALS2 AP1M1 ARF3 ASL ASPA ATF7 ATP5PF B4GALNT2 BMP1 BMP3 C8orf17 CA1 CA2 CA3 CALM1 CALM2 CALM3 CAPN1
CARD9 CBS CCAR1 CCL18 CCL20 CCR7 CD209 CD40LG CD79A CD80 CD83 CD86 CDC14A CDC42 CDR1 CDR2 CLEC7A CLTB CMAS CMKLR2 CRAT CRIP1 CTNNA2 CXCL2 CXCL5
CXXC5 CYP51A1 DEFA1 DEFA1B DEFA3 DENND2B DGAT2L6 DNAJC14 DOCK8 DPP3 DUBR DUSP12 ECE1 ECM1 ELF3 ENGASE ENO1 EXOC1 EXOC2 F12 FADS2 FAR1 FAR2 FBRS FER
FLNC FMN1 GDF15 GFM1 GKN1 GLRX GLRX2 GLUL GM2A GNPDA1 GSR HAND2 HCFC1 HOTAIR IFT172 IL9 KHDRBS2 KLHL2 KRT13 LIAS LIN9 LOX MAF1 MAGEH1 MATN3
MED27 MGAT4C MICU1 MMAB MYO5A MYRF NAGK NCBP2 NDRG4 NDUFS2 NECTIN3 NHERF1 NIM1K NIT1 NLRP6 NMUR2 NRG1 NRL NUBP1 NUDC NUP88 PADI1 PALS1 PCAT2 PCDH7
PCLAF PDCL PDE4D PDS5B PI3 PIGW PITPNM3 PLB1 PLD1 PLEKHB1 PPAN PPID PRKCA PRPF40A PTCHD3 PYDC1 RASA1 RGS1 RHOG RIT1 RO60 RPS15 RPS9 SCD SEPTIN4
SEPTIN5 SEPTIN7 SERTAD3 SETX SFTPA2 SKAP2 SLC6A6 SLCO2A1 SNU13 SOD1 SP2 SPG11 SRA1 SUGCT TAAR1 TES TF THEM5 THRB TLE1 TLR2 TNF TREH TRIAP1 TRNT1
TSHZ1 UBQLN2 UBR5 UGP2 UQCRC2 VPS39 XPO5 YAP1 ZNF470 ZNF569
